Human papillomavirus 178 E7 protein (gene: E7)
Homo sapiens, Enrichr library Virus-Host PPI P-HIPSTer 2020

Set type: human proteins that interact, or are predicted to interact, with a virus or viral protein
Resource: http://phipster.org/

Genes (24):
- BRCA1 (BRCA1 DNA repair associated)
- EGFR (epidermal growth factor receptor)
- ELAVL1 (ELAV like RNA binding protein 1)
- ESR1 (estrogen receptor 1)
- EZR (ezrin)
- FN1 (fibronectin 1)
- HSPA5 (heat shock protein family A (Hsp70) member 5)
- ITGA4 (integrin subunit alpha 4)
- MSN (moesin)
- PFAS (phosphoribosylformylglycinamidine synthase)
- RAD23B (RAD23 nucleotide excision repair protein B)
- RB1 (RB transcriptional corepressor 1)
- RBL1 (RB transcriptional corepressor like 1)
- RBL2 (RB transcriptional corepressor like 2)
- SQSTM1 (sequestosome 1)
- SRC (SRC proto-oncogene, non-receptor tyrosine kinase)
- STAT3 (signal transducer and activator of transcription 3)
- SUMO1 (small ubiquitin like modifier 1)
- SUMO2 (small ubiquitin like modifier 2)
- TARS1 (threonyl-tRNA synthetase 1)
- UBC (ubiquitin C)
- UBD (ubiquitin like modifier D)
- VARS1 (valyl-tRNA synthetase 1)
- VCAM1 (vascular cell adhesion molecule 1)
